Set: B Cell Skin Human
Species: Homo sapiens
Database: Enrichr library CellMarker 2024
Set type: marker genes of a cell type
Resource: http://bio-bigdata.hrbmu.edu.cn/CellMarker/

Genes (16):
- ITGAX (integrin subunit alpha X)
- CD27 (CD27 molecule)
- LAG3 (lymphocyte activating 3)
- IL4R (interleukin 4 receptor)
- TBX21 (T-box transcription factor 21)
- CD79A (CD79a molecule)
- FCER2 (Fc epsilon receptor II)
- IGLL5 (immunoglobulin lambda like polypeptide 5)
- JCHAIN (joining chain of multimeric IgA and IgM)
- IGLL1 (immunoglobulin lambda like polypeptide 1)
- CR2 (complement C3d receptor 2)
- IL17B (interleukin 17B)
- VCAM1 (vascular cell adhesion molecule 1)
- MZB1 (marginal zone B and B1 cell specific protein)
- CD38 (CD38 molecule)
- MS4A1 (membrane spanning 4-domains A1)
